# Tumor Necrosis Factor Receptor-Associated Periodic syndrome (TRAPS)

Organism: Homo sapiens
Source: Enrichr library Rare Diseases AutoRIF ARCHS4 Predictions
Set type: genes associated with a disease
Resource: https://amp.pharm.mssm.edu/geneshot/

Genes (200):
LILRB5, RIN3, MYO9B, VASP, KMO, CYBA, CTSZ, TRAF1, CD68, PARP12, ARHGAP30, HLA-A, ADAM8, TNFRSF14, PLEKHO2, GPSM3, LYN, CD53, CASP5, TRIM25, FTL, LILRB3, PFKFB3, SPHK1, OGFR,
RAB7B, CLEC4E, CYTH1, TOM1, MYO1F, RELB, SECTM1, DHX58, PRKCD, HCLS1, C5AR1, IL27, LAPTM5, PLEKHO1, FERMT3, HELZ2, FGR, SOCS3, SIRPA, TNIP1, CCL3L3, CYTH4, SPI1, TLR8, VAV1,
LRRC25, IL1RN, FMNL1, PIM3, LCP1, RHBDF2, NFAM1, FCGRT, NCF1B, ZC3H12A, LILRA5, PTPN6, TNFAIP2, IL17RA, SMAP2, ACSL1, NIPAL4, TYMP, SIGLEC14, IFI30, ICAM1, IRAK2, TICAM1, CCR1, IL10,
RNF19B, IRF9, SUSD6, MMP19, THEMIS2, AOAH, LSP1, MPEG1, TLR2, STXBP2, SIGLEC9, MX2, TBXAS1, LITAF, GPR132, EMILIN2, NCF1C, NCF1, RHOG, STK40, ARAP1, PLAUR, OAS2, HLA-B, PIK3AP1,
IRF5, TNFRSF1B, LILRB1, EFHD2, SLAMF1, IL10RA, TLR4, CD274, SIGLEC1, ADGRE2, PPP1R18, CD163, LGALS9, ELL, MAN2B1, CEBPB, WAS, NPL, PTAFR, PLEK, HLA-E, PSAP, LCP2, HK3, ITGAX,
CD40, ACOD1, IFNGR2, IRF7, GRN, SLC11A1, GMIP, SOD2, IFIH1, SLAMF7, NFKBIE, OSCAR, FFAR3, SLC43A2, MSC, GBP2, CCRL2, AP5B1, STAT5A, LACTB, CCR5, CXCL3, LILRA6, PIK3R5, IRF1,
SRC, CSF2RB, PTGS2, C3AR1, OASL, ADA2, NFKB1, LILRB2, UNC93B1, SLC2A6, MOB3C, SLC15A3, AQP9, STX11, EHD1, IL6R, HCK, APOBR, ISG20, IER3, NINJ1, DRAM1, SQOR, TNFAIP8, TNF,
ARRB2, MGAT1, PILRA, GPR84, SOCS1, NFKB2, CD4, BCL3, LILRB4, ELF4, AMPD3, NOD2, NCF2, TYROBP, CTSS, FCER1G, RASSF5, GRAMD1A, IL1B, MYO1G, SBNO2, NCKAP1L, TAP1, TCIRG1, ADORA2A
